Organism: Homo sapiens
Source: TransmiR v3, literature

Activated microRNAs (1):
- hsa-mir-449a: PMID 21088493

Transcription factor: FOXJ1 (forkhead box J1)
